GO term: regulation of odontogenesis of dentin-containing tooth
Species: Mus musculus
Database: Gene Ontology annotations
Description: Any process that modulates the frequency, rate or extent of the formation and development of teeth, the hard, bony appendages which are borne on the jaws, or on other bones in the walls of the mouth or pharynx of most vertebrates.
Identifier: GO:0042487
Synonyms: regulation of odontogenesis of dentine-containing teeth; regulation of odontogenesis of dentine-containing tooth
Parent terms: is a regulation of odontogenesis
Regulates: regulates odontogenesis of dentin-containing tooth
Child terms with annotated genes: positive regulation of odontogenesis of dentin-containing tooth (3); negative regulation of odontogenesis of dentin-containing tooth (2)
Aspect: biological process
Evidence codes: IDA direct assay; IEA electronic annotation; IGI genetic interaction; IMP mutant phenotype

Genes annotated directly (9):
- Dicer1 (dicer 1, ribonuclease type III): acts upstream of or within, IMP (regulates odontogenesis of dentin-containing tooth) PMID:20102707
- Dmrt3 (doublesex and mab-3 related transcription factor 3): acts upstream of or within, IMP PMID:17803355
- Wnt10a (WNT family member 10A): acts upstream of or within, IDA PMID:17286598
- Runx2 (runt related transcription factor 2): acts upstream of or within, IMP PMID:14688224
- Ift88 (intraflagellar transport 88): acts upstream of or within, IMP PMID:12701101
- Fgf8 (fibroblast growth factor 8): acts upstream of or within, IGI with Bmp2 PMID:9244299; IGI with Bmp4 PMID:9244299
- Bmp4 (bone morphogenetic protein 4): acts upstream of or within, IGI with Bmp2 PMID:9244299; IGI with Fgf8 PMID:9244299 | involved in, IEA
- Apcdd1 (adenomatosis polyposis coli down-regulated 1): involved in, IMP PMID:26170146
- Bmp2 (bone morphogenetic protein 2): acts upstream of or within, IGI with Bmp4 PMID:9244299; IGI with Fgf8 PMID:9244299 | involved in, IEA

Further genes annotated to more specific terms (5):
- Tnfrsf11b (tumor necrosis factor receptor superfamily, member 11b (osteoprotegerin))
- Ngfr (nerve growth factor receptor (TNFR superfamily, member 16))
- Mir875 (microRNA 875)
- Csf1 (colony stimulating factor 1 (macrophage))
- Rspo2 (R-spondin 2)
